microRNA set: Neoplasms Germ Cell and Embryonal
Species: Homo sapiens
Database: miEAA, miRWalk Diseases mature

microRNAs (3):
hsa-miR-383-5p, hsa-miR-372-3p, hsa-miR-373-3p
